# orotate phosphoribosyltransferase activity

Organism: Homo sapiens
Source: Gene Ontology annotations
Aspect: molecular function
Evidence codes: IBA biological aspect of ancestor; IDA direct assay; IEA electronic annotation

Catalysis of the reaction: orotidine 5'-phosphate + diphosphate = orotate + 5-phospho-alpha-D-ribose 1-diphosphate.

Genes annotated directly (1):
- UMPS (uridine monophosphate synthetase): enables, IDA PMID:11730338; IDA PMID:6893554; IDA PMID:9042911; IEA; 1 more

Identifier: GO:0004588
Parent terms: is a pentosyltransferase activity
